PMC6547541-13059 2019 1713 MOESM2 ESM.xlsx-Betw DN-Unnamed 33
Homo sapiens, Enrichr library Rummagene signatures

Study: PMC6547541
Set type: gene sets mined from supplementary tables of open-access papers
Resource: https://rummagene.com/

Labelled down (210):
CAVIN1, DDX5, DNM2, DVL3, E2F7, EGLN2, ELK3, ENC1, ERBB2, ERG, ESR1, F2RL1, GATA2, GHSR, GMCL1, GMCL2, GRB2, GTF2H4, GTF2IRD1, HAMP, HAP1, HCFC1, HEXIM1, HEYL, HIF1A,
HIRA, HMGA1, HNRNPAB, HNRNPR, HSF1, HSPA8, IARS1, IFITM1, IFITM3, IGF2, IMP3, INPPL1, INSM1, IRAK1, IRF7, JUN, JUP, KARS1, KCNH1, KCNS3, KIAA0232, LDHA, LMNA, LMO4, MAGED2,
MAN2B1, MAP3K5, MATR3, MECP2, MED1, MED12, MED31, MGP, MICAL2, MKNK2, MMP2, MNDA, MNT, MPV17L2, MRTFA, MSX2, MYBBP1A, MYD88, MYO1C, NCOA4, NEUROD1, NFKB2, NFKBIB, NFKBIL1, NFYC,
NME1-NME2, NME2, NME2P1, NPNT, NR1H2, NR1H4, NR5A2, NSD3, NUCLEOLIN, NUP85, NUP88, OLFM1, OTUD7B, OVOL1, PARP10, PBX1, PIEZO1, PIH1D1, PIM1, PINK1, PIWIL2, PLA2G10, POLD1, POLD4, POLDIP3,
POLR2A, POLR2H, POU6F2, PRDM16, PRKAR1A, PRLR, PRRX1, PRSS1, PRSS2, PRSS3, PRSS3P2, PSMB10, PSMD2, PSMD3, PSMD7, PTPN22, PYHIN1, RAB11B, RAB2A, RAB6A, RAB6C, RAB6D, RALA, RASD1, RBM15B,
RBM39, REL, RELA, RHOG, RNF40, RPS23, RTF1, RUNX1, RUVBL2, SAFB, SAFB2, SAP18, SAV1, SCRT1, SCRT2, SDF2, SDF4, SELENOT, SEMA3E, SETD7, SFPQ, SFRP5, SHROOM3, SIGMAR1, SIRT7,
SIX2, SKIC2, SLC12A7, SLC22A16, SLC9A1, SMAD1, SMAD6, SMARCA4, SMARCB1, SMARCC1, SMARCD1, SMO, SNCA, SOD2, SPOP, SPPL3, SRCAP, SRSF8, SSB, SSU72, SYNPO, SZT2, TADA3, TAF11, TAF6,
TANK, TAPBP, TCF3, TCIRG1, TFE3, TGIF1, TGIF2, THOC5, THUMPD3, TICAM1, TM9SF1, TNIP1, TRADD, TRAF7, TRIM25, TRIM26, TRIM32, TRIM38, TRIM9, TRPV4, TTYH3, UBAP2, USP11, VPS72, WDR5,
WWC1, XRCC6, YAP1, YWHAQ, ZBTB45, ZBTB7A, ZC3H12A, ZNF524, ZNF667, ZP1
